Term: ICD10:I6
Species: Homo sapiens
Database: DISEASES (Jensen lab), knowledge channel; confidence from 1 to 5

Genes annotated directly (3):
- APP (amyloid beta precursor protein): confidence 4, AmyCo | confidence 5, MedlinePlus
- CST3 (cystatin C): confidence 4, AmyCo | confidence 5, MedlinePlus
- ITM2B (integral membrane protein 2B): confidence 4, AmyCo | confidence 5, MedlinePlus

Genes annotated directly: confidence 4, AmyCo (10):
SDC1, APOE, GPC1, APCS, SDC2, AGRN, SDC3, HSPG2, SERPINA3, CLU

Genes annotated directly: confidence 5, MedlinePlus (4):
- CCM2 (CCM2 scaffold protein)
- KRIT1 (KRIT1 ankyrin repeat containing)
- PDCD10 (programmed cell death 10)
- RNF213 (ring finger protein 213)
